Organism: Homo sapiens
Source: Human Phenotype Ontology gene annotations

Genes with this phenotype in their diseases (1):
- SOST (sclerostin): SOST-related sclerosing bone dysplasia (OMIM:239100)

Phenotype: Elevated circulating PINP concentration
The concentration of PINP (= aminoterminal propeptide of type I procollagen) in the blood circulation is above the upper limit of normal.
Identifier: HP:6000749
Parent terms: is a Abnormal circulating protein concentration
